respiratory chain complex III
Arabidopsis thaliana, Gene Ontology annotations

A protein complex that transfers electrons from ubiquinol to cytochrome c and translocates two protons across a membrane. The complex contains a core structure of three catalytic subunits: cytochrome b, the Rieske iron sulfur protein (ISP), and cytochrome c1, which are arranged in an integral membrane-bound dimeric complex; additional subunits are present, and vary among different species.

Identifier: GO:0045275
Synonyms: complex III; cytochrome bc(1) complex; cytochrome bc1 complex; ubiquinol-cytochrome c oxidoreductase complex; ubiquinol-cytochrome-c reductase complex
Parent terms: is a cytochrome complex; is a respiratory chain complex; is a transmembrane transporter complex; is a oxidoreductase complex
Aspect: cellular component
Evidence codes: HDA high-throughput direct assay; IBA biological aspect of ancestor; IDA direct assay; IEA electronic annotation

Genes annotated directly (19):
- AT1G15120 (Ubiquinol-cytochrome C reductase hinge protein): part of, IBA
- AT1G51980 (Insulinase (Peptidase family M16) protein): part of, HDA PMID:18189341
- AT2G01090 (Ubiquinol-cytochrome C reductase hinge protein): part of, IBA
- AT2G07727 (cytochrome b): part of, HDA PMID:18189341; IEA; IBA
- AT2G40765 (uncharacterized protein): part of, HDA PMID:18189341
- AT3G10860 (Cytochrome b-c1 complex, subunit 8 protein): part of, HDA PMID:18189341; IEA
- AT3G27240 (Cytochrome C1 family): part of, HDA PMID:18189341
- AT3G46430 (ATP synthase): part of, HDA PMID:18189341
- AT3G52730 (ubiquinol-cytochrome C reductase UQCRX/QCR9-like family protein): part of, HDA PMID:18189341; IEA; IBA
- AT4G32470 (Cytochrome bd ubiquinol oxidase, 14kDa subunit): part of, HDA PMID:18189341; IEA; IBA
- AT5G05370 (Cytochrome b-c1 complex, subunit 8 protein): part of, HDA PMID:18189341; IEA
- AT5G13430 (Ubiquinol-cytochrome C reductase iron-sulfur subunit): part of, IDA PMID:11870776; HDA PMID:18189341; IDA PMID:18305213; IBA
- AT5G13440 (Ubiquinol-cytochrome C reductase iron-sulfur subunit): part of, IDA PMID:11870776; HDA PMID:18189341; IDA PMID:18305213; IBA
- AT5G25450 (Cytochrome bd ubiquinol oxidase, 14kDa subunit): part of, HDA PMID:18189341; IEA; IBA
- AT5G40810 (Cytochrome C1 family): part of, HDA PMID:18189341
- AT5G59613 (ATP synthase): part of, HDA PMID:18189341
- MPPalpha (mitochondrial processing peptidase alpha subunit): part of, HDA PMID:18189341
- MPPBETA (Insulinase (Peptidase family M16) protein): part of, HDA PMID:18189341
- MT-CYB: part of, HDA PMID:18189341; IEA; IBA
